# increased concentration of M-factor in growth medium

Organism: Schizosaccharomyces pombe
Source: PomBase single-locus phenotype annotations

A phenotype in which the concentration of M-factor, the mating pheromone produced by mating type minus cells, released into the growth medium is higher than normal.

Genes whose perturbation gives this phenotype (1):
- ras1 (GTPase Ras1): ste5- (unknown, Not assayed or wild type, cell growth assay) PMID:7900424

Identifier: FYPO:0000818
Synonyms: increased level of M-factor in growth medium
Parent terms: is a increased concentration of pheromone in growth medium
